Organism: Homo sapiens
Source: DisGeNET, all sources
Class: Disease or Syndrome

Score 0.3 or more (2):
- LAMA3 (laminin subunit alpha 3)
- TINF2 (TERF1 interacting nuclear factor 2)

Score below 0.1, mostly text-mined (4):
HLA-B, FOXO3, HLA-C, DIP

Disease: Nail Diseases
UMLS: C0027339
